# Nail dysplasia

Organism: Homo sapiens
Source: Enrichr library DisGeNET
Set type: genes associated with a disease
Resource: https://www.disgenet.org

Genes (66):
KCTD1, FZD5, WNT7A, PORCN, SOST, FLNA, PHYH, NHP2, KRT81, MBTPS2, COL7A1, KRT86, DYNC2LI1, KRT17, ZMPSTE24, GLI3, CTC1, NTRK1, ALG3, GJB6, FZD1, COL17A1, EVC2, KRT83, GJB2,
ATL1, PLEC, WNT10A, DSP, KIF22, LRP4, TP63, GLI1, ITGB4, KRT5, EDARADD, WRAP53, GPC4, ITGA6, DPM1, STIM1, LAMC2, EVC, NECTIN1, PEX7, ARID1B, SAT1, NOP10, EDAR, GPC3,
LAMA3, POC1A, FZD6, TINF2, GJA1, LMX1B, INSR, SATB2, KRT14, PLOD3, IKBKG, LAMB3, ABCA1, LMNA, UBE2A, TRPV3
